SPECC1L (Homo sapiens): relations recorded in curated interaction databases

SPECC1L interacts with ACTB (IntAct/BioGRID) [PMID 26496610]; ACTN4 (BioGRID) [PMID 35271311]; AHCY (IntAct) [PMID 28877994]; AIFM2 (BioGRID) [PMID 33961781]; ANLN (IntAct/BioGRID) [PMID 26496610, 31586073, 33961781]; AP2M1 (IntAct/BioGRID) [PMID 26186194, 28514442, 33961781]; APC (IntAct/BioGRID) [PMID 20936779]; ARL8A (BioGRID) [PMID 35844135]; ARPC2 (BioGRID) [PMID 35271311]; ATG16L1 (BioGRID) [PMID 30196744, 37689310]; ATMIN (IntAct/BioGRID) [PMID 28514442, 33961781]; BMI1 (IntAct) [PMID 34316702]; BTF3 (BioGRID) [PMID 33644029]; C10orf53 (BioGRID) [PMID 33961781]; CACNB3 (BioGRID) [PMID 33961781]; CALD1 (BioGRID) [PMID 35271311]; CALM1 (BioGRID) [PMID 35271311]; CALM2 (BioGRID) [PMID 35271311]; CALM3 (BioGRID) [PMID 35271311]; CAPZA2 (IntAct/BioGRID) [PMID 26496610]; CAPZB (BioGRID) [PMID 35271311]; CAVIN1 (BioGRID) [PMID 33961781]; CCDC8 (BioGRID) [PMID 24711643]; CCND2 (BioGRID) [PMID 33961781]; CCNJ (IntAct/BioGRID) [PMID 28514442].
SPECC1L interacts with CDK2 (IntAct/BioGRID) [PMID 26496610]; CDK5RAP2 (IntAct) [PMID 35709258]; CENPK (BioGRID) [PMID 33961781]; CEP135 (IntAct) [PMID 35709258]; CEP43 (BioGRID) [PMID 33961781]; CEP63 (IntAct) [PMID 35709258]; CFTR (IntAct/BioGRID) [PMID 26618866, 29924966, 36012204]; CHEK2 (IntAct/BioGRID) [PMID 34591612]; CHMP4B (BioGRID) [PMID 31586073]; CHMP4C (BioGRID) [PMID 31586073]; CHRNA9 (IntAct/BioGRID) [PMID 26186194, 28514442]; CIT (BioGRID) [PMID 31586073]; COPS3 (BioGRID) [PMID 33961781]; CSTA (BioGRID) [PMID 33961781]; CSTPP1 (BioGRID) [PMID 33961781]; CTBP1 (IntAct) [PMID 31041561]; CTNNB1 (BioGRID) [PMID 27684187]; CTTN (IntAct/BioGRID) [PMID 28877994, 35271311]; DBN1 (IntAct/BioGRID) [PMID 26496610]; DCTN1 (BioGRID) [PMID 34079125]; DDX39B (BioGRID) [PMID 27684187, 35973989]; DISC1 (IntAct/BioGRID) [PMID 29961565]; DNAJB1 (BioGRID) [PMID 33961781]; DOT1L (BioGRID) [PMID 35850772]; DUSP22 (IntAct/BioGRID) [PMID 28514442].
SPECC1L interacts with ECPAS (BioGRID) [PMID 20682791]; ECT2 (BioGRID) [PMID 31586073]; EFCAB3 (IntAct/BioGRID) [PMID 32296183]; ELOA (IntAct/BioGRID) [PMID 32296183]; EPB41L5 (BioGRID) [PMID 33961781]; ERLEC1 (BioGRID) [PMID 33961781]; ESR1 (IntAct/BioGRID) [PMID 31527615]; ESR2 (BioGRID) [PMID 29509190]; FAM133A (BioGRID) [PMID 33961781]; FAM3D (BioGRID) [PMID 33961781]; FBP1 (BioGRID) [PMID 32041737]; FBXO25 (BioGRID) [PMID 20473970]; FBXW7 (BioGRID) [PMID 33658012]; FEZ1 (IntAct/BioGRID) [PMID 28514442]; FGD5 (BioGRID) [PMID 33762435]; FGF11 (BioGRID) [PMID 28027390]; FMNL3 (BioGRID) [PMID 33961781]; FSCN2 (IntAct/BioGRID) [PMID 28514442]; FSD1 (IntAct/BioGRID) [PMID 26186194, 28514442]; G2E3 (IntAct/BioGRID) [PMID 28514442, 33961781]; G3BP1 (BioGRID) [PMID 26777405]; GLDC (BioGRID) [PMID 34244482]; GLIS2 (IntAct/BioGRID) [PMID 17289029]; GRB2 (IntAct) [PMID 12577067]; HDAC6 (BioGRID) [PMID 35676659].
SPECC1L interacts with HDLBP (BioGRID) [PMID 36244648]; HERC2 (BioGRID) [PMID 25476789]; HSPA5 (BioGRID) [PMID 36042349]; INTS4P2 (BioGRID) [PMID 33961781]; IQGAP1 (IntAct/BioGRID) [PMID 26496610]; IRAK1BP1 (BioGRID) [PMID 33961781]; ISG15 (BioGRID) [PMID 33024031]; JUN (IntAct) [PMID 25609649]; KCTD17 (BioGRID) [PMID 26186194]; KIF14 (BioGRID) [PMID 31586073]; KIF20A (BioGRID) [PMID 31586073]; KRT34 (BioGRID) [PMID 33961781]; LPXN (IntAct/BioGRID) [PMID 28514442, 33961781]; LRFN4 (BioGRID) [PMID 26186194]; LRRC27 (BioGRID) [PMID 33961781]; LRRC31 (BioGRID) [PMID 33005030]; LUZP4 (BioGRID) [PMID 25662211]; MAPRE1 (BioGRID) [PMID 35271311]; MAPRE3 (BioGRID) [PMID 34079125]; MAPT (IntAct) [PMID 35063084]; MDC1 (IntAct/BioGRID) [PMID 29656893]; MTCL3 (BioGRID) [PMID 33961781]; MYC (BioGRID) [PMID 35013218]; MYH9 (IntAct/BioGRID) [PMID 26496610]; MYO18A (IntAct/BioGRID) [PMID 26496610].
SPECC1L interacts with MYO19 (IntAct/BioGRID) [PMID 26496610]; MYO5C (IntAct/BioGRID) [PMID 26496610]; NACA (BioGRID) [PMID 30948508]; NADK2 (BioGRID) [PMID 33961781]; NAPA (IntAct) [PMID 28877994]; NAPG (IntAct) [PMID 28877994]; NFKBIA (IntAct/BioGRID) [PMID 26186194, 28514442, 33961781]; NUAK1 (IntAct/BioGRID) [PMID 32707033]; NUPR1 (BioGRID) [PMID 32780723]; PAN2 (BioGRID) [PMID 23398456]; PDE7A (BioGRID) [PMID 33961781]; PDLIM7 (IntAct/BioGRID) [PMID 26496610]; PHGDH (IntAct) [PMID 28877994]; PIK3CA (IntAct) [PMID 34591642]; PINK1 (BioGRID) [PMID 31300519]; PKN3 (IntAct/BioGRID) [PMID 32707033, 33961781]; PLEKHA7 (IntAct) [PMID 28877994]; PPFIBP2 (BioGRID) [PMID 33961781]; PPP1CB (IntAct/BioGRID) [PMID 26496610]; PPP1CC (BioGRID) [PMID 30344098]; PPP1R12A (IntAct/BioGRID) [PMID 28330616]; PPP1R12C (IntAct/BioGRID) [PMID 32296183]; PRC1 (BioGRID) [PMID 31586073]; PTPRZ1 (BioGRID) [PMID 33961781]; QRSL1 (BioGRID) [PMID 33961781].
SPECC1L interacts with RAF1 (BioGRID) [PMID 36244648]; RCN1 (IntAct/BioGRID) [PMID 26186194, 28514442, 33961781]; RDX (BioGRID) [PMID 34079125]; RECQL4 (BioGRID) [PMID 29229926]; RIPK3 (IntAct) [PMID 14743216]; RNF26 (BioGRID) [PMID 32614325]; RNF38 (BioGRID) [PMID 35568845]; RPL15 (IntAct/BioGRID) [PMID 28514442]; RPL8 (BioGRID) [PMID 33961781]; RPN1 (IntAct) [PMID 28877994]; RPRD1B (IntAct) [PMID 28877994]; RPS14 (BioGRID) [PMID 33961781]; RPSA (IntAct) [PMID 28877994]; RRBP1 (IntAct) [PMID 28877994]; RSPRY1 (IntAct) [PMID 28877994]; SAFB (IntAct) [PMID 28877994]; SDC4 (IntAct) [PMID 28877994]; SDHD (BioGRID) [PMID 33961781]; SEC13 (IntAct) [PMID 28877994]; SEC23A (IntAct) [PMID 28877994]; SEC23B (IntAct) [PMID 28877994]; SEC24C (IntAct) [PMID 28877994]; SEH1L (IntAct) [PMID 28877994]; SEMA7A (IntAct) [PMID 28877994]; SEPHS1 (IntAct) [PMID 28877994].
SPECC1L interacts with SEPTIN2 (IntAct) [PMID 28877994]; SEPTIN7 (IntAct) [PMID 28877994]; SERPINH1 (IntAct) [PMID 28877994]; SET (IntAct) [PMID 28877994]; SETD1A (IntAct) [PMID 28877994]; SF1 (IntAct) [PMID 28877994]; SFPQ (IntAct) [PMID 28877994]; SGF29 (IntAct) [PMID 28877994]; SGTA (IntAct) [PMID 28877994]; SH3GL1 (IntAct) [PMID 28877994]; SH3KBP1 (IntAct) [PMID 28877994]; SHKBP1 (IntAct) [PMID 28877994]; SIPA1L3 (IntAct) [PMID 28877994]; SLBP (IntAct) [PMID 28877994]; SLC16A11 (IntAct) [PMID 28666119]; SLC25A41 (IntAct/BioGRID) [PMID 26186194, 28514442, 33961781]; SLC30A6 (IntAct/BioGRID) [PMID 26186194, 28514442]; SLFN11 (BioGRID) [PMID 33863777]; SLITRK2 (BioGRID) [PMID 33961781]; SMN1 (IntAct) [PMID 28877994]; SMN2 (IntAct) [PMID 28877994]; SMTN (IntAct) [PMID 28877994]; SNRNP70 (IntAct) [PMID 28877994]; SNW1 (IntAct/BioGRID) [PMID 28877994, 32296183]; SNX9 (IntAct) [PMID 28877994].
SPECC1L interacts with SORBS1 (IntAct) [PMID 28877994]; SORBS2 (IntAct) [PMID 28877994]; SOX2 (BioGRID) [PMID 21280222]; SPC25 (IntAct/BioGRID) [PMID 26186194, 28514442, 33961781]; SPINT1 (IntAct) [PMID 28877994]; SPTAN1 (IntAct) [PMID 28877994]; SPTBN1 (IntAct) [PMID 28877994]; SQSTM1 (IntAct) [PMID 28877994]; SRC (IntAct) [PMID 28877994]; SRRM2 (IntAct) [PMID 28877994]; SRRT (IntAct) [PMID 28877994]; SRSF5 (BioGRID) [PMID 33961781]; SSR1 (IntAct) [PMID 28877994]; STAU1 (BioGRID) [PMID 36232890]; STN1 (IntAct/BioGRID) [PMID 26186194, 28514442, 33961781]; STOML2 (IntAct) [PMID 28877994]; STON2 (IntAct) [PMID 28877994]; SURF6 (BioGRID) [PMID 33961781]; SYNPO (IntAct/BioGRID) [PMID 26496610]; TLCD3A (BioGRID) [PMID 33961781]; TRIM36 (BioGRID) [PMID 34079125]; TRIM67 (BioGRID) [PMID 36215168]; TWNK (IntAct/BioGRID) [PMID 26496610]; UBC (BioGRID) [PMID 23314748]; UBE2I (IntAct/BioGRID) [PMID 20936779].
SPECC1L interacts with UQCRB (BioGRID) [PMID 27684187]; USP14 (BioGRID) [PMID 30425250]; VAV1 (IntAct/BioGRID) [PMID 28514442, 33961781]; VIRMA (BioGRID) [PMID 29507755]; VMP1 (IntAct/BioGRID) [PMID 30833792]; YBX1 (IntAct) [PMID 25497084]; YWHAG (IntAct/BioGRID) [PMID 28514442, 33961781]; YWHAH (IntAct/BioGRID) [PMID 28514442, 33961781]; YWHAQ (IntAct/BioGRID) [PMID 28514442, 33961781]; ZBTB18 (IntAct) [PMID 35800763]; ZC3H10 (BioGRID) [PMID 33961781]; ZDHHC5 (IntAct) [PMID 31402609]; ZFHX3 (IntAct/BioGRID) [PMID 32296183]; ZNF219 (IntAct/BioGRID) [PMID 26186194, 28514442, 33961781]; ZNF250 (IntAct/BioGRID) [PMID 32296183]; ZNF785 (IntAct/BioGRID) [PMID 28514442, 33961781]; ZRANB1 (BioGRID) [PMID 33853758, 35944360].